Organism: Homo sapiens
Source: DSigDB
Evidence: kinase inhibitor profiling, Roche panel

Targets (6):
- CSF1R (colony stimulating factor 1 receptor): Ki 3.16228 nM
- FLT1 (fms related receptor tyrosine kinase 1): Ki 0.316228 nM
- FLT4 (fms related receptor tyrosine kinase 4): Ki 3.16228 nM
- KDR (kinase insert domain receptor): Ki 0.794328 nM
- KIT (KIT proto-oncogene, receptor tyrosine kinase): Ki 2.51189 nM
- FLT3 (fms related receptor tyrosine kinase 3): Ki 3.16228 nM

Compound: Kinome_2672
